Organism: Homo sapiens
Source: MSigDB 2026.2.Hs, GO biological process

Members (5):
CASP4, CASP5, GBP1, OGT, NR4A1

Gene list: GOBP_NON_CANONICAL_INFLAMMASOME_COMPLEX_ASSEMBLY
non-canonical inflammasome complex assembly
Exact source: GO:0160075
